Organism: Caenorhabditis elegans
Source: Alliance of Genome Resources curated wild-type expression

Genes expressed here (31):
- acr-5 (Acetylcholine receptor subunit alpha-type acr-5): (Nematoda Life Stage, in situ reporter) PMID:33378642
- ceh-100 (Homeobox domain-containing protein): (L4 larva Ce, expression assay) PMID:32814896
- ceh-14 (LIM/homeobox protein ceh-14): (L4 larva Ce, in situ reporter) PMID:32814896; (Nematoda Life Stage, immunohistochemistry) PMID:10774727; 3 more
- ceh-21 (Homeobox protein ceh-21): (L4 larva Ce, in situ reporter) PMID:32814896
- ceh-30 (Homeobox protein ceh-30): (L4 larva Ce, in situ reporter) PMID:32814896
- ceh-38 (Homeobox protein ceh-38;One cut domain family member): (L4 larva Ce, in situ reporter) PMID:32814896
- ceh-39 (Homeobox protein ceh-39): (L4 larva Ce, in situ reporter) PMID:32814896
- ceh-41 (Homeobox domain-containing protein): (L4 larva Ce, in situ reporter) PMID:32814896
- ceh-44 (Homeobox protein cut-like ceh-44): (L4 larva Ce, expression assay) PMID:32814896
- ceh-48 (One cut domain family member): (L4 larva Ce, in situ reporter) PMID:32814896
- ceh-58 (Homeobox domain-containing protein): (L4 larva Ce, expression assay) PMID:32814896
- ceh-74 (Homeobox domain-containing protein): (L4 larva Ce, in situ reporter) PMID:32814896
- ceh-82 (Homeobox domain-containing protein): (L4 larva Ce, in situ reporter) PMID:32814896
- ceh-88 (Homeobox domain-containing protein): (L4 larva Ce, in situ reporter) PMID:32814896
- ceh-9 (Homeobox protein ceh-9): (L4 larva Ce, in situ reporter) PMID:32814896; (Nematoda Life Stage, in situ reporter) PMID:33378642
- flp-7 (TPMQRSSMVRF-amide 2): (Nematoda Life Stage, in situ reporter) PMID:33378642
- inx-19 (Innexin-19): (Nematoda Life Stage, in situ reporter) PMID:33378642
- lim-7 (LIM/homeobox protein lim-7): (L4 larva Ce, in situ reporter) PMID:32814896
- lin-29 (C2H2-type domain-containing protein;Zinc finger transcription factor lin-29): (adult Ce, expression assay) PMID:30599092; (L4 larva Ce, expression assay) PMID:30599092
- lin-41 (Protein lin-41): (Nematoda Life Stage, expression assay) PMID:35622497
- mps-3 (MiRP K channel accessory Subunit): (Nematoda Life Stage, in situ reporter) PMID:15799965
- mpz-1 (PDZ domain-containing protein): (Nematoda Life Stage, in situ reporter) PMID:16890216
- nob-1 (Homeobox protein nob-1): (L4 larva Ce, in situ reporter) PMID:32814896
- oig-1 (Immunoglobulin domain-containing protein oig-1): (Nematoda Life Stage, in situ reporter) PMID:33378642
- pdf-1 (Pigment dispersing factor homolog pdf-1): (Nematoda Life Stage, in situ reporter) PMID:23143519; (Nematoda Life Stage, in situ reporter) PMID:33378642
- php-3 (Homeobox protein php-3): (L4 larva Ce, expression assay) PMID:32814896
- unc-17 (Vesicular acetylcholine transporter unc-17): (Nematoda Life Stage, in situ reporter) PMID:26705699
- unc-3 (Transcription factor unc-3): (Nematoda Life Stage, in situ reporter) PMID:26705699
- unc-73 (CRAL-TRIO domain-containing protein;DH domain-containing protein;Rho guanine nucleotide exchange factor 26;Triple functional domain protein): (Nematoda Life Stage, in situ reporter) PMID:9529254
- zag-1 (Zinc finger E-box-binding homeobox protein zag-1): (L4 larva Ce, in situ reporter) PMID:32814896
- zfh-2 (Zinc Finger and Homeobox;Zinc finger homeobox protein 4;Zinc finger protein): (L4 larva Ce, expression assay) PMID:32814896

Structure: PVNL
Interneuron/motor neuron, posterior ventral cord, few synapses
Identifier: WBbt:0004084
Parent terms: is a lumbar left ganglion neuron; is a PVN
